# positive regulation of ATF6-mediated unfolded protein response

Organism: Canis lupus familiaris
Source: Gene Ontology annotations
Aspect: biological process
Evidence codes: IEA electronic annotation

Any process that activates or increases the frequency, rate or extent of the ATF6-mediated unfolded protein response.

Genes annotated directly (1):
- ATF6 (activating transcription factor 6): involved in, IEA

Identifier: GO:1903893
Synonyms: positive regulation of activating transcription factor 6 signaling in unfolded protein response; positive regulation of ATF6 branch of UPR; positive regulation of endoplasmic reticulum unfolded protein response; ATF6 signaling; positive regulation of UPR signaling by ATF6 stress sensor; up regulation of activating transcription factor 6 signaling in unfolded protein response; up regulation of ATF6 branch of UPR
Parent terms: is a positive regulation of endoplasmic reticulum unfolded protein response; is a regulation of ATF6-mediated unfolded protein response
Regulates: positively regulates ATF6-mediated unfolded protein response
